Disease: Congenital arthrogryposis-microcephaly-facial dysmorphism-severe neurodevelopmental delay syndrome
Species: Homo sapiens
Database: Orphanet rare diseases and associated genes
Identifier: ORPHA:664923
Parent terms: is a Syndrome with microcephaly as a major feature; is a Multiple congenital anomalies/dysmorphic syndrome-intellectual disability; is a Arthrogryposis multiplex congenita; is a Genetic multiple congenital anomalies/dysmorphic syndrome-intellectual disability

Associated genes (1):
- SMPD4 (sphingomyelin phosphodiesterase 4): disease-causing germline mutation(s) (loss of function), PMID:31495489
